GO term: RNA folding
Species: Mus musculus
Database: Gene Ontology annotations
Description: The process of assisting in the covalent and noncovalent assembly of single or multimeric RNAs into the correct tertiary structure.
Identifier: GO:0034337
Parent terms: is a cellular process
Aspect: biological process
Evidence codes: IEA electronic annotation; ISO sequence orthology; ISS sequence or structural similarity

Genes annotated directly (1):
- Wrap53 (WD repeat containing, antisense to Trp53): involved in, ISS; IEA; ISO

Genes annotated directly: involved in, IEA (6):
Alyref, Eral1, Imp4, Mcat, Mterf4, Noa1
